Set: GRK6
Organism: Homo sapiens
Source: Harmonizome dataset KEA Substrates of Kinases
Set type: kinase
Association: substrate-kinase associations from low-throughput or high-throughput phosphoproteomics data
Measurement: association by data aggregation
G protein-coupled receptor kinase 6. This gene encodes a member of the guanine nucleotide-binding protein (G protein)-coupled receptor kinase subfamily of the Ser/Thr protein kinase family. The protein phosphorylates the activated forms of G protein-coupled receptors thus initiating their deactivation. Several transcript variants encoding different isoforms have been described for this gene. [provided by RefSeq, Jul 2008] (NCBI Entrez Gene Database, 2870)
Link: http://www.ncbi.nlm.nih.gov/gene/2870

Genes (6):
BDKRB2 LTB4R GRK6 SNCA CXCR4 NHERF1
